Organism: Homo sapiens
Source: GenCC gene-disease validity submissions

Genes (1):
- SLC33A1 (solute carrier family 33 member 1): strong (autosomal recessive, Labcorp Genetics (formerly Invitae)) PMID:22243965 PMID:27306358; supportive (autosomal recessive, Orphanet) PMID:22243965; strong (autosomal recessive, PanelApp Australia) PMID:19061983 PMID:20461110; definitive (autosomal recessive, G2P)

Disease: Huppke-Brendel syndrome
Identifier: MONDO:0013772
